CST complex
Homo sapiens, Gene Ontology annotations

A complex formed by the association of Cdc13 (CTC1 in mammals) with Stn1 in yeast (OBFC1 in mammals) and Ten1 protein (also TEN1 in mammals) with single-stranded telomeric DNA. The CST complex plays a role in telomere protection.

Identifier: GO:1990879
Parent terms: is a nuclear telomere cap complex
Aspect: cellular component
Evidence codes: IBA biological aspect of ancestor; IDA direct assay; IEA electronic annotation; ISS sequence or structural similarity

Genes annotated directly (3):
- STN1 (STN1 subunit of CST complex): part of, IDA PMID:19854130; IDA PMID:22763445; IEA; IBA
- TEN1 (TEN1 subunit of CST complex): part of, IDA PMID:19854130; IDA PMID:22763445; IEA; ISS; 1 more
- CTC1 (CST telomere replication complex component 1): part of, IDA PMID:19854130; IDA PMID:22763445; ISS; IBA; 1 more
